Organism: Homo sapiens
Source: DisGeNET, all sources
Class: Congenital Abnormality

Score 0.3 or more (1):
ITGB4

Score below 0.1, mostly text-mined (6):
- PLEC (plectin)
- ACHE (acetylcholinesterase (Yt blood group))
- AFP (alpha fetoprotein)
- ITGA6 (integrin subunit alpha 6)
- LAMA3 (laminin subunit alpha 3)
- LAMC2 (laminin subunit gamma 2)

Disease: Pyloric Atresia
UMLS: C0266159
